Organism: Rattus norvegicus
Source: Alliance of Genome Resources disease annotations
Evidence codes: IEA electronic annotation

Associated genes (2):
- Clcnka (chloride voltage-gated channel Ka): implicated via orthology, IEA based on CLCNKA (Hsa)
- Clcnkb (chloride voltage-gated channel Kb): implicated via orthology, IEA based on CLCNKB (Hsa)

Disease: Bartter disease type 4b
A Bartter disease that has material basis in simultaneous mutation in both the CLCNKA and CLCNKB genes.
Identifier: DOID:0110146
Synonyms: BARTS4B; Bartter Syndrome, Infantile, with Sensorineural Deafness; Bartter Syndrome, Type 4B; Bartter syndrome, type 4b, digenic; BARTTER SYNDROME, TYPE 4B, NEONATAL, WITH SENSORINEURAL DEAFNESS; BARTTER SYNDROME, TYPE 4B, WITH SENSORINEURAL DEAFNESS
Parent terms: is a sensorineural hearing loss; is a Bartter disease
